Organism: Homo sapiens
Source: TFLink, small- and large-scale evidence (part 1 of 4)

Targets (12047):
A1BG, A2M, AAAS, AACS, AADAT, AAGAB, AAK1, AAMDC, AAMP, AANAT, AAR2, AARS1, AARS2, AARSD1, AASDH, AASDHPPT, AASS, AATF, ABAT, ABCA1, ABCA13, ABCA2, ABCA3, ABCA5, ABCA7,
ABCB10, ABCB4, ABCB6, ABCB7, ABCB8, ABCB9, ABCC1, ABCC10, ABCC3, ABCC4, ABCC5, ABCC6, ABCC9, ABCD1, ABCD3, ABCD4, ABCE1, ABCF1, ABCF2, ABCF3, ABCG2, ABCG4, ABCG5, ABCG8, ABHD1,
ABHD10, ABHD11, ABHD12, ABHD13, ABHD14A, ABHD14A-ACY1, ABHD14B, ABHD15, ABHD16A, ABHD17A, ABHD17B, ABHD17C, ABHD18, ABHD2, ABHD3, ABHD4, ABHD5, ABHD6, ABHD8, ABI1, ABI2, ABITRAM, ABL1, ABL2, ABLIM1,
ABLIM2, ABLIM3, ABR, ABRAXAS1, ABRAXAS2, ABT1, ABTB1, ABTB2, ABTB3, ACAA1, ACAA2, ACACA, ACACB, ACAD10, ACAD11, ACAD8, ACAD9, ACADL, ACADM, ACADS, ACADSB, ACADVL, ACAP1, ACAP2, ACAP3,
ACAT1, ACAT2, ACBD3, ACBD4, ACBD5, ACBD6, ACBD7, ACCS, ACD, ACE, ACER2, ACER3, ACIN1, ACKR2, ACKR5, ACLY, ACO1, ACO2, ACOT1, ACOT11, ACOT13, ACOT2, ACOT7, ACOT8, ACOT9,
ACOX1, ACOX2, ACOX3, ACP1, ACP2, ACP6, ACRBP, ACSF2, ACSF3, ACSL1, ACSL3, ACSL4, ACSL5, ACSM2A, ACSS1, ACSS2, ACSS3, ACTA2, ACTB, ACTG1, ACTL6A, ACTL8, ACTMAP, ACTN1, ACTN3,
ACTN4, ACTR10, ACTR1A, ACTR1B, ACTR2, ACTR3, ACTR3B, ACTR3C, ACTR5, ACTR6, ACTR8, ACVR1, ACVR1B, ACVR1C, ACVR2A, ACVR2B, ACY1, ACY3, ACYP1, ACYP2, ADA, ADAM10, ADAM11, ADAM15, ADAM17,
ADAM22, ADAM9, ADAMTS10, ADAMTS14, ADAMTS16, ADAMTS17, ADAMTS18, ADAMTS3, ADAMTS7, ADAMTSL2, ADAMTSL4, ADAMTSL5, ADAP1, ADAP2, ADAR, ADARB1, ADAT1, ADAT2, ADAT3, ADCK1, ADCK2, ADCK5, ADCY1, ADCY3, ADCY4,
ADCY6, ADCY7, ADCY9, ADD1, ADD2, ADD3, ADGRA2, ADGRA3, ADGRB3, ADGRD1, ADGRE2, ADGRE3, ADGRE5, ADGRF3, ADGRG1, ADGRG3, ADGRG5, ADGRG6, ADGRL1, ADGRV1, ADH4, ADH5, ADH6, ADHFE1, ADIPOR1,
ADIPOR2, ADISSP, ADK, ADM, ADM2, ADM5, ADNP, ADNP2, ADO, ADORA2A, ADORA2B, ADPGK, ADPRH, ADPRHL1, ADPRM, ADPRS, ADRA2B, ADRA2C, ADRM1, ADSL, ADSS1, AEBP2, AEN, AFAP1L1, AFDN,
AFF1, AFF4, AFG1L, AFG2A, AFG2B, AFG3L2, AFMID, AFTPH, AGA, AGAP1, AGAP2, AGAP3, AGBL2, AGBL3, AGBL5, AGER, AGFG1, AGFG2, AGGF1, AGK, AGL, AGMAT, AGO1, AGO2, AGO3,
AGO4, AGPAT1, AGPAT2, AGPAT3, AGPAT4, AGPAT5, AGPS, AGRN, AGTPBP1, AGTR1, AGTRAP, AGXT, AHCTF1, AHCY, AHCYL1, AHCYL2, AHDC1, AHI1, AHNAK, AHNAK2, AHR, AHSA1, AHSA2P, AHSG, AIDA,
AIF1L, AIFM1, AIFM3, AIG1, AIM2, AIMP1, AIMP2, AIP, AIRIM, AJM1, AJUBA, AK1, AK2, AK3, AK4, AK6, AK7, AK9, AKAP1, AKAP10, AKAP11, AKAP12, AKAP13, AKAP17A, AKAP19,
AKAP3, AKAP5, AKAP7, AKAP8, AKAP8L, AKAP9, AKIP1, AKIRIN1, AKIRIN2, AKNA, AKR1A1, AKR1B1, AKR1B15, AKR1C1, AKR1C3, AKR1D1, AKR1E2, AKR7A2, AKT1, AKT1S1, AKT2, AKT3, AKTIP, ALAD, ALAS1,
ALB, ALCAM, ALDH16A1, ALDH18A1, ALDH1A1, ALDH1A2, ALDH1B1, ALDH1L1, ALDH1L2, ALDH2, ALDH3A2, ALDH3B1, ALDH4A1, ALDH5A1, ALDH6A1, ALDH7A1, ALDH9A1, ALDOA, ALDOC, ALG1, ALG10, ALG10B, ALG11, ALG12, ALG13,
ALG14, ALG2, ALG3, ALG5, ALG6, ALG8, ALG9, ALKBH1, ALKBH2, ALKBH3, ALKBH4, ALKBH5, ALKBH6, ALKBH7, ALKBH8, ALMS1, ALOX12B, ALS2, ALYREF, AMACR, AMBP, AMBRA1, AMD1, AMDHD1, AMDHD2,
AMER1, AMFR, AMHR2, AMIGO1, AMIGO2, AMMECR1, AMMECR1L, AMN, AMN1, AMOTL1, AMOTL2, AMPD2, AMPD3, AMT, AMZ2, ANAPC1, ANAPC10, ANAPC11, ANAPC13, ANAPC15, ANAPC16, ANAPC2, ANAPC4, ANAPC5, ANAPC7,
ANG, ANGEL1, ANGEL2, ANGPTL6, ANGPTL8, ANK1, ANKAR, ANKEF1, ANKFY1, ANKH, ANKHD1, ANKHD1-EIF4EBP3, ANKIB1, ANKLE1, ANKLE2, ANKMY1, ANKMY2, ANKRA2, ANKRD10, ANKRD11, ANKRD12, ANKRD13A, ANKRD13B, ANKRD13C, ANKRD13C-DT,
ANKRD13D, ANKRD16, ANKRD17, ANKRD18A, ANKRD18B, ANKRD23, ANKRD24, ANKRD26, ANKRD27, ANKRD28, ANKRD31, ANKRD33B, ANKRD34A, ANKRD36, ANKRD36B, ANKRD36C, ANKRD37, ANKRD39, ANKRD40, ANKRD42, ANKRD44, ANKRD46, ANKRD49, ANKRD50, ANKRD52,
ANKRD53, ANKRD54, ANKRD63, ANKRD65, ANKRD9, ANKS1A, ANKS1B, ANKS3, ANKS4B, ANKS6, ANKZF1, ANLN, ANO10, ANO5, ANO6, ANO7, ANO8, ANO9, ANP32A, ANP32B, ANP32E, ANPEP, ANTKMT, ANTXR1, ANTXR2,
ANXA11, ANXA2, ANXA2R, ANXA3, ANXA4, ANXA5, ANXA6, ANXA7, AOPEP, AP1AR, AP1B1, AP1G1, AP1G2, AP1M1, AP1S1, AP1S2, AP1S3, AP2A1, AP2A2, AP2B1, AP2M1, AP2S1, AP3B1, AP3B2, AP3D1,
AP3M1, AP3M2, AP3S1, AP3S2, AP4B1, AP4E1, AP4M1, AP4S1, AP5B1, AP5M1, AP5S1, AP5Z1, APAF1, APBA2, APBA3, APBB1, APBB2, APBB3, APC, APC2, APCDD1, APEH, APEX1, APEX2, APH1A,
APH1B, API5, APIP, APLF, APLP1, APLP2, APMAP, APOA1, APOA2, APOA5, APOB, APOBEC3B, APOBEC3C, APOBEC3D, APOBEC3F, APOBEC3G, APOBEC3H, APOBR, APOC2, APOE, APOH, APOL2, APOLD1, APOM, APOOL,
APP, APPBP2, APPL1, APPL2, APRT, APTX, AQP10, AQP11, AQP3, AQR, ARAF, ARAP1, ARAP2, ARAP3, ARB2A, ARC, ARCN1, AREG, AREL1, ARF1, ARF3, ARF4, ARF5, ARF6, ARFGAP1,
ARFGAP2, ARFGAP3, ARFGEF1, ARFGEF2, ARFGEF3, ARFIP1, ARFIP2, ARFRP1, ARG2, ARGLU1, ARHGAP1, ARHGAP11A, ARHGAP11B, ARHGAP12, ARHGAP17, ARHGAP18, ARHGAP21, ARHGAP22, ARHGAP25, ARHGAP26, ARHGAP27, ARHGAP28, ARHGAP29, ARHGAP30, ARHGAP32,
ARHGAP33, ARHGAP4, ARHGAP40, ARHGAP42, ARHGAP44, ARHGAP45, ARHGAP5, ARHGDIA, ARHGDIB, ARHGEF1, ARHGEF10L, ARHGEF11, ARHGEF12, ARHGEF16, ARHGEF17, ARHGEF18, ARHGEF19, ARHGEF2, ARHGEF25, ARHGEF28, ARHGEF3, ARHGEF37, ARHGEF39, ARHGEF40, ARHGEF6,
ARHGEF7, ARHGEF9, ARID1A, ARID1B, ARID2, ARID3A, ARID3B, ARID3C, ARID4A, ARID4B, ARID5A, ARID5B, ARIH1, ARIH2, ARIH2OS, ARK2N, ARL1, ARL10, ARL11, ARL13B, ARL14EP, ARL15, ARL16, ARL2, ARL2-SNX15,
ARL2BP, ARL3, ARL4A, ARL4C, ARL4D, ARL5A, ARL5B, ARL6, ARL6IP1, ARL6IP4, ARL6IP5, ARL6IP6, ARL8A, ARL8B, ARMC1, ARMC10, ARMC2, ARMC5, ARMC6, ARMC7, ARMC8, ARMC9, ARMCX2, ARMCX3, ARMCX5,
ARMCX6, ARMH1, ARMH3, ARMH4, ARNT, ARPC1A, ARPC1B, ARPC2, ARPC3, ARPC4, ARPC4-TTLL3, ARPC5, ARPC5L, ARPIN, ARPIN-AP3S2, ARPP19, ARRB1, ARRB2, ARRDC1, ARRDC2, ARRDC3, ARRDC4, ARSA, ARSD, ARSG,
ARSI, ARSK, ART5, ARV1, ARVCF, AS3MT, ASAH1, ASAH2B, ASAP1, ASAP2, ASAP3, ASB1, ASB13, ASB16, ASB3, ASB6, ASB7, ASB8, ASCC1, ASCC2, ASCC3, ASDURF, ASF1A, ASF1B, ASGR1,
ASH1L, ASH2L, ASIC1, ASIC3, ASL, ASMTL, ASNS, ASNSD1, ASPDH, ASPH, ASPHD1, ASPHD2, ASPSCR1, ASRGL1, ASS1, ASTE1, ASTN2, ASXL1, ASXL2, ASZ1, ATAD1, ATAD2, ATAD2B, ATAD3A, ATAD3B,
ATAD3C, ATAD5, ATAT1, ATE1, ATF1, ATF3, ATF4, ATF5, ATF6, ATF6B, ATF7, ATF7-NPFF, ATF7IP, ATF7IP2, ATG10, ATG101, ATG12, ATG13, ATG14, ATG16L1, ATG16L2, ATG2A, ATG3, ATG4A, ATG4B,
ATG4C, ATG4D, ATG5, ATG7, ATG9A, ATG9B, ATIC, ATL1, ATL2, ATL3, ATM, ATMIN, ATN1, ATOH8, ATOSA, ATOSB, ATOX1, ATP10D, ATP11A, ATP11B, ATP11C, ATP13A1, ATP13A2, ATP13A3, ATP13A4,
ATP1A1, ATP1B1, ATP1B2, ATP1B3, ATP23, ATP2A2, ATP2A3, ATP2B1, ATP2B4, ATP2C1, ATP5F1A, ATP5F1B, ATP5F1C, ATP5F1D, ATP5F1E, ATP5IF1, ATP5MC1, ATP5MC2, ATP5MC3, ATP5ME, ATP5MF, ATP5MF-PTCD1, ATP5MG, ATP5MJ, ATP5MK,
ATP5PB, ATP5PD, ATP5PF, ATP5PO, ATP6AP1, ATP6AP2, ATP6V0A1, ATP6V0A2, ATP6V0B, ATP6V0C, ATP6V0D1, ATP6V0E1, ATP6V0E2, ATP6V1A, ATP6V1B2, ATP6V1C1, ATP6V1C2, ATP6V1D, ATP6V1E1, ATP6V1E2, ATP6V1F, ATP6V1G1, ATP6V1G2, ATP6V1G2-DDX39B, ATP6V1H,
ATP7A, ATP7B, ATP8A1, ATP8B1, ATP8B2, ATP8B3, ATP9A, ATP9B, ATPAF1, ATPAF2, ATPSCKMT, ATR, ATRAID, ATRIP, ATRN, ATRX, ATXN1, ATXN10, ATXN1L, ATXN2, ATXN2L, ATXN3, ATXN7, ATXN7L1, ATXN7L2,
ATXN7L3, ATXN7L3B, AUH, AUNIP, AUP1, AURKA, AURKAIP1, AURKB, AURKC, AUTS2, AVEN, AVL9, AVPI1, AVPR1B, AXDND1, AXIN1, AXIN2, AXL, AZGP1, AZI2, AZIN1, AZIN2, AZU1, B2M, B3GALNT1,
B3GALNT2, B3GALT4, B3GALT6, B3GAT3, B3GLCT, B3GNT2, B3GNT3, B3GNT4, B3GNT5, B3GNT8, B4GALNT1, B4GALNT2, B4GALNT3, B4GALNT4, B4GALT1, B4GALT2, B4GALT3, B4GALT4, B4GALT6, B4GALT7, B4GAT1, B9D1, B9D2, BABAM1, BABAM2,
BACE1, BACH1, BACH2, BAD, BAG1, BAG2, BAG3, BAG4, BAG5, BAG6, BAHCC1, BAHD1, BAIAP2, BAIAP2L1, BAIAP2L2, BAIAP3, BAK1, BAMBI, BANF1, BANP, BAP1, BAP18, BARD1, BARHL1, BATF,
BATF3, BAX, BAZ1A, BAZ1B, BAZ2A, BAZ2B, BBC3, BBIP1, BBLN, BBOF1, BBS1, BBS10, BBS12, BBS2, BBS4, BBS5, BBS7, BBS9, BBX, BCAM, BCAN, BCAP29, BCAP31, BCAR1, BCAR3,
BCAS2, BCAS3, BCAS4, BCAT1, BCAT2, BCCIP, BCDIN3D, BCKDHA, BCKDHB, BCKDK, BCL10, BCL2, BCL2L1, BCL2L11, BCL2L12, BCL2L13, BCL2L2, BCL3, BCL6, BCL6B, BCL7A, BCL7B, BCL7C, BCL9, BCL9L,
BCLAF1, BCOR, BCORL1, BCR, BCS1L, BDH1, BDP1, BEAN1, BECN1, BEND3, BEND6, BEND7, BEST1, BEST3, BET1, BET1L, BEX1, BEX2, BEX3, BEX4, BFAR, BFSP1, BGLAP, BHLHA15, BHLHE40,
BHMT, BHMT2, BICC1, BICD1, BICD2, BICDL1, BICRA, BICRAL, BID, BIK, BIN1, BIN3, BIRC2, BIRC3, BIRC5, BIRC6, BIVM, BKGD, BLCAP, BLM, BLMH, BLOC1S1, BLOC1S2, BLOC1S3, BLOC1S5,
BLOC1S5-TXNDC5, BLOC1S6, BLTP1, BLTP2, BLTP3A, BLTP3B, BLVRA, BLVRB, BMAL1, BMAL2, BMERB1, BMF, BMI1, BMP1, BMP2K, BMP4, BMP6, BMP8B, BMPER, BMPR1A, BMPR2, BMS1, BNIP1, BNIP2, BNIP3,
BNIP3L, BOD1, BOD1L1, BOK, BOLA1, BOLA2, BOLA3, BOP1, BORA, BORCS5, BORCS7, BORCS7-ASMT, BORCS8, BPGM, BPHL, BPIFB2, BPNT1, BPNT2, BPTF, BRAF, BRAP, BRAT1, BRCA1, BRCA2, BRCC3,
BRD1, BRD10, BRD2, BRD3, BRD3OS, BRD4, BRD7, BRD8, BRD9, BRDT, BRF1, BRF2, BRI3, BRI3BP, BRICD5, BRIP1, BRIX1, BRK1, BRME1, BRMS1, BRMS1L, BROX, BRPF1, BRPF3, BRSK1,
BRSK2, BRWD1, BSCL2, BSG, BSN, BST2, BTAF1, BTBD1, BTBD10, BTBD16, BTBD19, BTBD2, BTBD3, BTBD7, BTBD9, BTD, BTF3, BTF3L4, BTG1, BTG2, BTG3, BTG4, BTK, BTN2A1, BTN2A2,
BTN3A2, BTNL9, BTRC, BUB1, BUB1B, BUB3, BUD13, BUD23, BUD31, BYSL, BZW1, BZW2, C10orf143, C11orf21, C11orf24, C11orf52, C11orf65, C11orf68, C11orf71, C11orf91, C11orf96, C11orf98, C12orf43, C12orf56, C12orf57,
C12orf60, C12orf76, C14orf119, C14orf93, C15orf40, C15orf61, C16orf46, C16orf86, C16orf95, C17orf100, C17orf113, C17orf58, C17orf67, C17orf75, C18orf21, C18orf32, C18orf54, C19orf12, C19orf25, C19orf38, C19orf44, C19orf47, C19orf48P, C19orf53, C19orf67,
C19orf73, C19orf81, C1D, C1GALT1, C1GALT1C1, C1GALT1C1L, C1orf122, C1orf159, C1orf167, C1orf174, C1orf198, C1orf216, C1orf35, C1orf50, C1orf52, C1orf53, C1orf56, C1orf74, C1QBP, C1QL1, C1QL4, C1QTNF1, C1QTNF6, C1RL, C2,
C20orf204, C20orf96, C21orf58, C21orf91, C22orf23, C22orf39, C22orf46P, C2CD2, C2CD2L, C2CD3, C2CD4A, C2CD5, C2orf15, C2orf42, C2orf68, C2orf72, C2orf76, C2orf81, C2orf92, C3, C3AR1, C3orf18, C3orf38, C3orf52, C3orf62,
C3orf80, C3orf85, C4A, C4B, C4orf33, C4orf36, C4orf46, C5, C5orf15, C5orf22, C5orf24, C5orf34, C5orf63, C6orf120, C6orf132, C6orf136, C6orf47, C6orf52, C6orf62, C7orf25, C8G, C8orf33, C8orf44, C8orf58, C8orf76,
C8orf82, C8orf88, C9, C9orf40, C9orf43, C9orf72, C9orf78, C9orf85, CA11, CA13, CA2, CA5A, CA8, CA9, CAAP1, CAB39, CAB39L, CABIN1, CABLES1, CABLES2, CACFD1, CACNA1G, CACNA2D4, CACNB1, CACNB3,
CACTIN, CACUL1, CACYBP, CAD, CADM1, CADM2, CADM4, CADPS2, CAGE1, CALB1, CALB2, CALCOCO1, CALCOCO2, CALCRL, CALD1, CALM1, CALM2, CALM3, CALML4, CALR, CALR3, CALU, CAMK1, CAMK2B, CAMK2D,
CAMK2G, CAMK2N1, CAMK2N2, CAMKK1, CAMKK2, CAMKMT, CAMLG, CAMSAP1, CAMSAP2, CAMSAP3, CAMTA1, CAMTA2, CAND1, CAND2, CANT1, CANX, CAP1, CAPG, CAPN1, CAPN10, CAPN12, CAPN14, CAPN15, CAPN2, CAPN5,
CAPN7, CAPNS1, CAPRIN1, CAPRIN2, CAPS2, CAPZA1, CAPZA2, CAPZB, CARD10, CARD11, CARD19, CARD6, CARD8, CARD9, CARF, CARHSP1, CARINH, CARM1, CARMIL1, CARMIL2, CARMIL3, CARNMT1, CARS1, CARS2, CASC3,
CASD1, CASK, CASKIN2, CASP1, CASP10, CASP2, CASP3, CASP6, CASP7, CASP8, CASP9, CAST, CASTOR1, CASTOR2, CASTOR3P, CASZ1, CAT, CATSPERD, CATSPERG, CAV1, CBFA2T2, CBFB, CBL, CBLB, CBLC,
CBLL1, CBLN3, CBR1, CBR4, CBS, CBX1, CBX2, CBX3, CBX4, CBX5, CBX6, CBX7, CBX8, CBY1, CC2D1A, CC2D1B, CCAR2, CCDC102A, CCDC102B, CCDC106, CCDC107, CCDC110, CCDC112, CCDC116, CCDC117,
CCDC12, CCDC120, CCDC121, CCDC124, CCDC125, CCDC126, CCDC127, CCDC134, CCDC136, CCDC137, CCDC138, CCDC14, CCDC142, CCDC144NL, CCDC146, CCDC148, CCDC149, CCDC15, CCDC150, CCDC152, CCDC157, CCDC163, CCDC169, CCDC170, CCDC171,
CCDC174, CCDC178, CCDC18, CCDC183, CCDC186, CCDC192, CCDC194, CCDC22, CCDC24, CCDC25, CCDC28A, CCDC28A-AS1, CCDC28B, CCDC3, CCDC30, CCDC34, CCDC38, CCDC39, CCDC40, CCDC43, CCDC47, CCDC51, CCDC57, CCDC59, CCDC6,
CCDC61, CCDC66, CCDC68, CCDC69, CCDC7, CCDC71, CCDC71L, CCDC77, CCDC8, CCDC80, CCDC82, CCDC83, CCDC85C, CCDC86, CCDC87, CCDC88A, CCDC88B, CCDC88C, CCDC9, CCDC90B, CCDC91, CCDC92, CCDC93, CCDC97, CCDC9B,
CCHCR1, CCL20, CCM2, CCM2L, CCN1, CCN2, CCNA2, CCNB1, CCNB2, CCNC, CCND1, CCND2, CCND3, CCNDBP1, CCNE1, CCNE2, CCNF, CCNG1, CCNG2, CCNH, CCNI, CCNJ, CCNJL, CCNK, CCNL1,
CCNL2, CCNO, CCNP, CCNQ, CCNT1, CCNT2, CCNY, CCNYL1, CCP110, CCPG1, CCR10, CCR3, CCR5, CCRL2, CCS, CCSAP, CCSER2, CCT2, CCT3, CCT4, CCT5, CCT6A, CCT6B, CCT7, CCT8,
CCZ1, CCZ1B, CD109, CD151, CD163L1, CD164, CD19, CD22, CD24, CD274, CD276, CD2AP, CD2BP2, CD320, CD37, CD40, CD44, CD46, CD47, CD48, CD55, CD58, CD59, CD63, CD68,
CD69, CD7, CD72, CD74, CD81, CD82, CD83, CD9, CD99, CD99L2, CDADC1, CDAN1, CDC123, CDC14A, CDC14B, CDC16, CDC20, CDC20B, CDC23, CDC25A, CDC25B, CDC25C, CDC26, CDC27, CDC34,
CDC37, CDC37L1, CDC40, CDC42, CDC42BPA, CDC42BPB, CDC42BPG, CDC42EP1, CDC42EP2, CDC42EP3, CDC42EP4, CDC42SE1, CDC42SE2, CDC45, CDC50A, CDC6, CDC7, CDC73, CDCA2, CDCA3, CDCA4, CDCA5, CDCA7, CDCA7L, CDCA8,
CDH1, CDH16, CDH2, CDH24, CDHR2, CDHR3, CDIN1, CDIP1, CDIPT, CDK1, CDK11A, CDK11B, CDK12, CDK13, CDK14, CDK16, CDK17, CDK18, CDK19, CDK2, CDK20, CDK2AP1, CDK2AP2, CDK3, CDK4,
CDK5, CDK5R1, CDK5RAP1, CDK5RAP2, CDK5RAP3, CDK6, CDK7, CDK8, CDK9, CDKL1, CDKL2, CDKL3, CDKL5, CDKN1A, CDKN1B, CDKN1C, CDKN2A, CDKN2AIP, CDKN2B, CDKN2C, CDKN2D, CDKN3, CDNF, CDO1, CDON,
CDPF1, CDR2, CDR2L, CDS1, CDS2, CDT1, CDV3, CDYL, CEBPA, CEBPB, CEBPD, CEBPG, CEBPZ, CEBPZOS, CELF1, CELF2, CELF6, CELSR1, CELSR2, CELSR3, CEMIP, CEMIP2, CEMP1, CENATAC, CENPA,
CENPB, CENPBD1P, CENPC, CENPE, CENPF, CENPH, CENPK, CENPL, CENPM, CENPN, CENPO, CENPP, CENPQ, CENPS, CENPS-CORT, CENPT, CENPU, CENPV, CENPW, CENPX, CEP104, CEP112, CEP120, CEP126, CEP128,
CEP131, CEP135, CEP152, CEP164, CEP170, CEP170B, CEP19, CEP192, CEP20, CEP250, CEP290, CEP295, CEP350, CEP41, CEP43, CEP44, CEP55, CEP57, CEP57L1, CEP63, CEP68, CEP70, CEP72, CEP76, CEP78,
CEP83, CEP85, CEP89, CEP95, CEPT1, CERCAM, CERK, CERS2, CERS4, CERS5, CERS6, CERT1, CES2, CES3, CETN1, CETN2, CETN3, CFAP119, CFAP126, CFAP161, CFAP184, CFAP20, CFAP206, CFAP20DC, CFAP210,
CFAP221, CFAP251, CFAP263, CFAP298, CFAP298-TCP10L, CFAP410, CFAP418, CFAP43, CFAP44, CFAP45, CFAP52, CFAP53, CFAP54, CFAP57, CFAP61, CFAP68, CFAP69, CFAP70, CFAP73, CFAP74, CFAP96, CFAP97, CFAP99, CFB, CFDP1,
CFH, CFI, CFL1, CFL2, CFLAR, CGB7, CGGBP1, CGNL1, CGREF1, CGRRF1, CHAC1, CHAC2, CHADL, CHAF1A, CHAF1B, CHAMP1, CHCHD1, CHCHD10, CHCHD2, CHCHD3, CHCHD4, CHCHD5, CHCHD7, CHCT1, CHD1,
CHD1L, CHD2, CHD3, CHD4, CHD6, CHD7, CHD8, CHD9, CHDH, CHEK1, CHEK2, CHERP, CHFR, CHGB, CHI3L2, CHIC1, CHIC2, CHID1, CHIT1, CHKA, CHKB, CHKB-CPT1B, CHLSN, CHML, CHMP1A,
CHMP1B, CHMP2A, CHMP2B, CHMP3, CHMP4A, CHMP4B, CHMP4C, CHMP5, CHMP6, CHMP7, CHN1, CHN2, CHORDC1, CHP1, CHPF, CHPF2, CHPT1, CHRAC1, CHRD, CHRNA1, CHRNA5, CHRNA7, CHRNB1, CHST10, CHST11,
CHST12, CHST13, CHST14, CHST15, CHST2, CHST3, CHST6, CHST7, CHST8, CHSY1, CHSY3, CHTF18, CHTF8, CHTOP, CHUK, CHURC1, CHURC1-FNTB, CIAO1, CIAO2A, CIAO2B, CIAO3, CIAPIN1, CIB1, CIB2, CIBAR1,
CIC, CIDEB, CILK1, CILP2, CIMAP3, CIMIP2C, CIMIP6, CINP, CIP2A, CIPC, CIRBP, CIRSR, CISD1, CISD2, CISD3, CISH, CIT, CITED2, CITED4, CIZ1, CKAP2, CKAP2L, CKAP4, CKAP5, CKB,
CKLF, CKLF-CMTM1, CKMT2, CKS1B, CKS2, CLASP1, CLASP2, CLASRP, CLBA1, CLCC1, CLCF1, CLCN2, CLCN3, CLCN4, CLCN5, CLCN6, CLCN7, CLCNKB, CLDN11, CLDN12, CLDN15, CLDN16, CLDN19, CLDN23, CLDN3,
CLDN6, CLDND1, CLDND2, CLEC16A, CLEC2D, CLEC4C, CLGN, CLHC1, CLIC1, CLIC2, CLIC4, CLIC5, CLINT1, CLIP1, CLIP2, CLK1, CLK2, CLK3, CLK4, CLN3, CLN5, CLN6, CLN8, CLNS1A, CLOCK,
CLP1, CLPB, CLPP, CLPTM1, CLPTM1L, CLPX, CLSPN, CLSTN1, CLTA, CLTB, CLTC, CLTCL1, CLU, CLUH, CLYBL, CMAS, CMBL, CMC1, CMC2, CMC4, CMIP, CMPK1, CMPK2, CMSS1, CMTM1,
CMTM3, CMTM4, CMTM6, CMTM7, CMTM8, CMTR1, CMTR2, CNBD2, CNBP, CNDP2, CNEP1R1, CNGA1, CNGA4, CNIH1, CNIH2, CNIH3, CNIH4, CNKSR1, CNKSR3, CNN1, CNN2, CNN3, CNNM2, CNNM3, CNNM4,
CNOT1, CNOT10, CNOT11, CNOT12, CNOT2, CNOT3, CNOT4, CNOT6, CNOT6L, CNOT7, CNOT8, CNOT9, CNP, CNPPD1, CNPY2, CNPY3, CNPY4, CNST, CNTD1, CNTLN, CNTN5, CNTNAP1, CNTNAP2, CNTRL, CNTROB,
COA1, COA3, COA4, COA5, COA6, COA7, COA8, COASY, COBL, COBLL1, COCH, COG1, COG2, COG3, COG4, COG5, COG6, COG7, COG8, COIL, COL11A2, COL16A1, COL19A1, COL21A1, COL27A1,
COL2A1, COL6A1, COL6A2, COL7A1, COL9A2, COL9A3, COLEC11, COLGALT1, COMMD1, COMMD10, COMMD2, COMMD3, COMMD3-BMI1, COMMD4, COMMD5, COMMD6, COMMD7, COMMD8, COMMD9, COMT, COMTD1, COP1, COPA, COPB1, COPB2,
COPE, COPG1, COPG2, COPRS, COPS2, COPS3, COPS4, COPS5, COPS6, COPS7A, COPS7B, COPS8, COPS9, COPZ1, COPZ2, COQ10A, COQ10B, COQ2, COQ4, COQ5, COQ6, COQ7, COQ8A, COQ8B, COQ9,
CORIN, CORO1A, CORO1B, CORO1C, CORO2A, CORO2B, CORO6, CORO7, CORO7-PAM16, COTL1, COX10, COX14, COX15, COX16, COX17, COX18, COX19, COX20, COX4I1, COX5A, COX5B, COX6B1, COX6C, COX7A2, COX7A2L,
COX7B, COX7C, COX8A, COXFA4, COXFA4L2, CPA1, CPAMD8, CPAP, CPD, CPE, CPEB1, CPEB2, CPEB3, CPEB4, CPED1, CPLANE1, CPLANE2, CPLX2, CPN1, CPN2, CPNE1, CPNE2, CPNE3, CPNE7, CPNE8,
CPOX, CPPED1, CPQ, CPS1, CPSF1, CPSF2, CPSF3, CPSF4, CPSF4L, CPSF6, CPSF7, CPT1A, CPT1B, CPT1C, CPT2, CPTP, CPVL, CPZ, CR1, CRACD, CRACDL, CRACR2B, CRADD, CRAMP1, CRAT,
CRB3, CRBN, CRCP, CREB1, CREB3, CREB3L1, CREB3L2, CREB3L4, CREBBP, CREBL2, CREBRF, CREBZF, CREG1, CRELD1, CRELD2, CREM, CRHR1, CRIM1, CRIP1, CRIP2, CRIP3, CRIPAK, CRIPT, CRISPLD2, CRK,
CRKL, CRLF1, CRLF3, CRLS1, CROCC, CROT, CRPPA, CRTAP, CRTC1, CRTC2, CRTC3, CRY1, CRY2, CRYBG1, CRYBG2, CRYBG3, CRYGC, CRYL1, CRYM, CRYZ, CRYZL1, CS, CSAD, CSDE1, CSE1L,
CSF1, CSGALNACT1, CSGALNACT2, CSK, CSKMT, CSMD1, CSNK1A1, CSNK1D, CSNK1E, CSNK1G1, CSNK1G2, CSNK1G3, CSNK2A1, CSNK2A2, CSNK2B, CSPG5, CSPP1, CSRNP1, CSRNP2, CSRP1, CSRP2, CST3, CSTB, CSTF1, CSTF2,
CSTF2T, CSTF3, CSTPP1, CTBP1, CTBP2, CTBS, CTC1, CTCF, CTCFL, CTDNEP1, CTDP1, CTDSP1, CTDSP2, CTDSPL, CTDSPL2, CTF1, CTH, CTHRC1, CTIF, CTNNA1, CTNNA2, CTNNAL1, CTNNB1, CTNNBIP1, CTNNBL1,
CTNS, CTPS1, CTPS2, CTR9, CTSA, CTSB, CTSC, CTSD, CTSH, CTSL, CTSO, CTSV, CTSZ, CTTN, CTTNBP2NL, CTU1, CTU2, CTXN1, CTXND1, CUEDC1, CUEDC2, CUL1, CUL2, CUL3, CUL4A,
CUL4B, CUL5, CUL7, CUL9, CUTA, CUTC, CUX1, CWC15, CWC22, CWC25, CWC27, CWF19L1, CWF19L2, CX3CL1, CXADR, CXCL1, CXCL16, CXCL2, CXCL3, CXCR4, CXorf38, CXorf58, CXXC1, CXXC4, CXXC5,
CYB561, CYB561A3, CYB561D1, CYB561D2, CYB5A, CYB5B, CYB5D1, CYB5D2, CYB5R1, CYB5R3, CYB5R4, CYB5R5, CYBA, CYBC1, CYBRD1, CYC1, CYCS, CYFIP1, CYFIP2, CYGB, CYLD, CYP1A1, CYP1B1, CYP20A1, CYP26A1,
CYP27A1, CYP27B1, CYP2D6, CYP2E1, CYP2J2, CYP2R1, CYP2S1, CYP2U1, CYP2W1, CYP39A1, CYP3A43, CYP3A7, CYP46A1, CYP4F11, CYP4F12, CYP4F2, CYP4F3, CYP4V2, CYP51A1, CYP8B1, CYREN, CYRIB, CYSRT1, CYSTM1, CYTH1,
CYTH2, CYTH3, CZIB, D2HGDH, DAAM1, DAB1, DAB2, DAB2IP, DACH1, DACT3, DAD1, DAG1, DAGLB, DALRD3, DAO, DAP, DAP3, DAPK1, DAPK3, DAPP1, DARS2, DAW1, DAXX, DAZAP1, DAZAP2,
DBF4, DBF4B, DBI, DBN1, DBNDD1, DBNDD2, DBNL, DBP, DBR1, DBT, DCAF1, DCAF11, DCAF12, DCAF13, DCAF15, DCAF16, DCAF17, DCAF4, DCAF5, DCAF6, DCAF7, DCAF8, DCAKD, DCBLD1, DCBLD2,
DCDC2, DCDC2B, DCHS2, DCK, DCLK1, DCLRE1A, DCLRE1B, DCLRE1C, DCP1A, DCP1B, DCP2, DCPH1, DCTD, DCTN1, DCTN2, DCTN3, DCTN4, DCTN5, DCTN6, DCTPP1, DCUN1D1, DCUN1D2, DCUN1D3, DCUN1D4, DCUN1D5,
DCXR, DDA1, DDAH1, DDAH2, DDB1, DDB2, DDC, DDHD1, DDHD2, DDI2, DDIAS, DDIT3, DDIT4, DDN, DDOST, DDR2, DDRGK1, DDX1, DDX10, DDX11, DDX17, DDX18, DDX19A, DDX19B, DDX21,
DDX23, DDX24, DDX27, DDX31, DDX39A, DDX39B, DDX3X, DDX3Y, DDX41, DDX42, DDX46, DDX47, DDX49, DDX5, DDX50, DDX51, DDX52, DDX53, DDX54, DDX55, DDX56, DDX59, DDX6, DDX60L, DEAF1,
DECR1, DECR2, DEDD, DEDD2, DEF6, DEF8, DEFB133, DEGS1, DEK, DELE1, DEMA1, DENND10, DENND11, DENND1A, DENND1B, DENND1C, DENND2B, DENND2C, DENND3, DENND4A, DENND4B, DENND4C, DENND5A, DENND5B, DENND6A,
DENND6B, DENR, DEPDC1, DEPDC1B, DEPDC4, DEPDC5, DEPDC7, DEPP1, DEPTOR, DERA, DERL1, DERL2, DERL3, DERPC, DESI1, DESI2, DET1, DEUP1, DEXI, DFFA, DFFB, DGAT1, DGAT2, DGCR2, DGCR6L,
DGCR8, DGKA, DGKD, DGKE, DGKH, DGKK, DGKQ, DGKZ, DGLUCY, DGUOK, DHCR24, DHCR7, DHDDS, DHDH, DHFR, DHFR2, DHODH, DHPS, DHRS1, DHRS11, DHRS12, DHRS13, DHRS2, DHRS3, DHRS4,
DHRS4L2, DHRS7, DHRSX, DHTKD1, DHX15, DHX16, DHX29, DHX30, DHX32, DHX33, DHX34, DHX35, DHX36, DHX37, DHX40, DHX57, DHX58, DHX8, DHX9, DIABLO, DIAPH1, DIAPH2, DIAPH3, DICER1, DIDO1,
DIMT1, DIO1, DIP2A, DIP2B, DIP2C, DIPK1A, DIPK1B, DIPK2A, DIRAS3, DIS3, DIS3L, DIS3L2, DISC1, DISP2, DISP3, DIXDC1, DKC1, DKK1, DKKL1, DLAT, DLC1, DLD, DLEU1, DLG1, DLG2,
DLG3, DLG4, DLG5, DLGAP4, DLGAP5, DLK1, DLK2, DLL1, DLL3, DLL4, DLST, DLX1, DLX2, DLX3, DLX4, DLX6, DMAC2, DMAC2L, DMAP1, DMC1, DMD, DMGDH, DMKN, DMPK, DMTF1,
DMTN, DMWD, DMXL1, DMXL2, DNA2, DNAAF1, DNAAF10, DNAAF11, DNAAF19, DNAAF3, DNAAF4, DNAAF5, DNAAF6, DNAAF8, DNAAF9, DNAH10, DNAH14, DNAH2, DNAH7, DNAH8, DNAI1, DNAI4, DNAI7, DNAJA1, DNAJA2,
DNAJA3, DNAJB1, DNAJB11, DNAJB12, DNAJB14, DNAJB2, DNAJB4, DNAJB5, DNAJB6, DNAJB9, DNAJC1, DNAJC10, DNAJC11, DNAJC12, DNAJC13, DNAJC14, DNAJC17, DNAJC18, DNAJC19, DNAJC2, DNAJC21, DNAJC22, DNAJC24, DNAJC25, DNAJC25-GNG10,
DNAJC27, DNAJC28, DNAJC3, DNAJC30, DNAJC4, DNAJC5, DNAJC5B, DNAJC6, DNAJC7, DNAJC8, DNAL1, DNAL4, DNALI1, DNASE1, DNASE1L1, DNASE2, DND1, DNLZ, DNM1, DNM1L, DNM2, DNM3, DNMBP, DNMT1, DNMT3A,
DNMT3B, DNPEP, DNPH1, DNTTIP1, DNTTIP2, DOC2A, DOC2B, DOCK1, DOCK10, DOCK11, DOCK2, DOCK4, DOCK5, DOCK6, DOCK7, DOCK8, DOCK9, DOHH, DOK1, DOK2, DOK4, DOK6, DOLK, DOLPP1, DONSON,
DOP1A, DOP1B, DORIP1, DOT1L, DPAGT1, DPEP2, DPF1, DPF2, DPH1, DPH2, DPH3, DPH5, DPH6, DPH7, DPM1, DPM2, DPP3, DPP4, DPP7, DPP8, DPP9, DPY19L1, DPY19L3, DPY19L4, DPY30,
DPYD, DPYSL2, DR1, DRAM1, DRAM2, DRAP1, DRC10, DRC3, DRC4, DRC7, DRC8, DRC9, DRG1, DRG2, DROSHA, DSC2, DSC3, DSCAML1, DSCC1, DSCR4, DSCR8, DSE, DSG2, DSN1, DSP,
DST, DSTN, DSTYK, DTD1, DTD2, DTL, DTNA, DTNB, DTNBP1, DTWD1, DTWD2, DTX1, DTX2, DTX3L, DTX4, DTYMK, DUS1L, DUS2, DUS3L, DUS4L, DUSP1, DUSP10, DUSP11, DUSP12, DUSP14,
DUSP15, DUSP16, DUSP18, DUSP19, DUSP22, DUSP28, DUSP3, DUSP4, DUSP5, DUSP6, DUSP9, DUT, DVL1, DVL2, DVL3, DXO, DYM, DYNC1H1, DYNC1I2, DYNC1LI1, DYNC1LI2, DYNC2H1, DYNC2I2, DYNC2LI1, DYNLL1,
DYNLL2, DYNLRB1, DYNLRB2, DYNLT1, DYNLT2, DYNLT2B, DYNLT3, DYNLT4, DYRK1A, DYRK1B, DYRK2, DYRK3, DYRK4, DYSF, DZANK1, DZIP1, DZIP1L, DZIP3, E2F1, E2F2, E2F3, E2F4, E2F5, E2F6, E2F7,
E2F8, E4F1, EAF1, EAF2, EAPP, EARS2, EBAG9, EBF1, EBF3, EBF4, EBNA1BP2, EBP, EBPL, ECD, ECE1, ECE2, ECH1, ECHDC1, ECHDC2, ECHDC3, ECHS1, ECI1, ECI2, ECPAS, ECSIT,
ECT2, EDA, EDARADD, EDC3, EDC4, EDEM1, EDEM2, EDEM3, EDF1, EDRF1, EEA1, EED, EEF1A1, EEF1AKMT1, EEF1AKMT2, EEF1AKMT3, EEF1AKMT4, EEF1AKMT4-ECE2, EEF1B2, EEF1D, EEF1E1, EEF1E1-BLOC1S5, EEF1G, EEF2, EEF2K,
EEF2KMT, EEFSEC, EEIG1, EEIG2, EEPD1, EFCAB11, EFCAB12, EFCAB13, EFCAB14, EFCAB5, EFCAB7, EFEMP1, EFEMP2, EFHB, EFHC1, EFHC2, EFHD1, EFHD2, EFL1, EFNA1, EFNA2, EFNA3, EFNA4, EFNB1, EFNB2

Transcription factor: RBFOX2 (RNA binding fox-1 homolog 2)
